Set: Corticosterone
Species: Homo sapiens
Database: Harmonizome dataset CTD Gene-Chemical Interactions
Description: A 21-hydroxy steroid that is consists of pregn-4-ene substituted by hydroxy groups at positions 11 and 21 and oxo groups at positions 3 and 20. Corticosterone is a 21-carbon steroid hormone of the corticosteroid type produced in the cortex of the adrenal glands. (Chemical Entities of Biological Interest Ontology, CHEBI_16827)
Link: http://ctdbase.org/detail.go?type=chem&acc=D003345
Set type: chemical
Association: gene-chemical associations by manual literature curation
Measurement: association by literature curation

Genes (71):
CTNNA1 PDYN MAPK3 PDK1 PPP1R1B HSD11B2 NR3C1 MTOR TSC22D3 CDK4 HSD11B1 ABCG2 SLC22A11 HTR2A PTGS1 CEBPB AKR1D1 TDO2 MC2R NCOA1 CDK2 CCNB1 CYP3A5 NDRG1 CDH2
POMC ACHE CTNNB1 GSTA3 TGFB1 SLC1A2 CYP11B1 CCNE1 PRKCA HSPB1 PCNA BCL2L1 CCND2 PRL NR1I2 KDR IGF1 CRH SGK1 PTEN CASP3 SLC22A3 IGF1R CNR1 CARTPT
NR1I3 AR TAT GSTM2 VEGFA IL1B SHBG DKK1 JAK2 CYP3A4 NR3C2 PTGS2 CYP11B2 PTH CDKN1B CAT CDKN1A CALCA MAPK1 NCS1 CCND1
